Quebec platelet disorder
Homo sapiens, Alliance of Genome Resources disease annotations

A blood platelet disease characterized by autosomal dominant inheritance of delayed onset bleeding after challenge, moderate to severe bleeding tendencies, frequent ecchymoses, mucocutaneous bleeding, muscle and joint bleeds and platelet alpha-granule degradation that has material basis in heterozygous tandem duplication of the PLAU gene on chromosome 10q22.

Identifier: DOID:0111050
Synonyms: BDPLT5; Bleeding Disorder, Platelet-Type, 5; Factor V Quebec; QPD
Parent terms: is a factor V deficiency; is a blood platelet disease
Evidence codes: IAGP association of genotype and phenotype

Associated genes (1):
- PLAU (plasminogen activator, urokinase): implicated, IAGP
